RNA surveillance
Candidozyma auris, Gene Ontology annotations

A process that identifies and degrades defective or aberrant RNAs.

Identifier: GO:0071025
Synonyms: aberrant RNA catabolic process; RNA quality control
Parent terms: is a RNA catabolic process
Child terms with annotated genes: nuclear RNA surveillance (8); tRNA surveillance (1)
Aspect: biological process
Evidence codes: IEA electronic annotation

Genes annotated directly (1):
- B9J08_000353: acts upstream of or within, IEA

Further genes annotated to more specific terms (9):
B9J08_004523, B9J08_003876, B9J08_003915, B9J08_004769, B9J08_001453, B9J08_002253, B9J08_001396, B9J08_004620, B9J08_002661
